Organism: Homo sapiens
Source: Gene Ontology annotations
Aspect: biological process
Evidence codes: IEA electronic annotation; IMP mutant phenotype; ISS sequence or structural similarity

Genes annotated directly (9):
- DLG1 (discs large MAGUK scaffold protein 1): involved in, IMP (occurs in T cell; occurs in immunological synapse) PMID:20551903
- EZR (ezrin): involved in, IMP (occurs in T cell; occurs in immunological synapse) PMID:20551903
- KANK1 (KN motif and ankyrin repeat domains 1): involved in, IMP PMID:24120883; IMP PMID:27410476
- KIF21A (kinesin family member 21A): involved in, IMP PMID:24120883
- PAFAH1B1 (platelet activating factor acetylhydrolase 1b regulatory subunit 1): involved in, IEA
- PPFIA1 (PPFI scaffold protein A1): involved in, IMP PMID:24120883
- PPFIBP1 (PPFIB scaffold protein 1): involved in, IMP PMID:24120883
- TLN1 (talin 1): involved in, IEA
- TRPV4 (transient receptor potential cation channel subfamily V member 4): involved in, ISS; IEA

GO term: cortical microtubule organization
A process that is carried out at the cellular level which results in the assembly, arrangement of constituent parts, or disassembly of structures formed of microtubules and associated proteins in the cell cortex, i.e. just beneath the plasma membrane of a cell.
Identifier: GO:0043622
Synonyms: cortical microtubule cytoskeleton organization; cortical microtubule organisation
Parent terms: is a cortical cytoskeleton organization; is a cytoplasmic microtubule organization
